# GACAT3 (gastric cancer associated transcript 3)

Organism: Homo sapiens
Source: LncTarD

Positively regulated targets (4):
- CCND2 (cyclin D2): Breast cancer, ceRNA(miR-497), prognosis(-);cell proliferation(+); PMID 29945347
- ELAVL1 (ELAV like RNA binding protein 1): Malignant glioma, ceRNA(miR-330-3p), cell proliferation(-);cell invasion(-);cell migration(-);apoptosis process(+); Malignant glioma, ceRNA(miR-330-3p), cancer progression(+); PMID 30317610
- NAMPT (nicotinamide phosphoribosyltransferase): Malignant glioma, ceRNA(miR-135a), cancer progression(+); PMID 30536379
- BCL2 (BCL2 apoptosis regulator): Breast cancer, cell proliferation(+);apoptosis process(-); PMID 31983109

Negatively regulated targets (5):
- BAX (BCL2 associated X, apoptosis regulator): Urinary bladder cancer, cell proliferation(+);apoptosis process(-);cell migration(+); PMID 33537343
- Capsase9: Breast cancer, cell proliferation(+);apoptosis process(-); PMID 31983109
- CDKN1A (cyclin dependent kinase inhibitor 1A): Urinary bladder cancer, cell proliferation(+);apoptosis process(-);cell migration(+); PMID 33537343
- E-Cadherin: Urinary bladder cancer, cell proliferation(+);apoptosis process(-);cell migration(+); PMID 33537343
- MIR497 (microRNA 497): Gastric cancer, sponge, cancer progression(+); Urinary bladder cancer, sponge, cell proliferation(+);apoptosis process(-);cell migration(+); Breast cancer, cell proliferation(+);apoptosis process(-); PMID 29091858, 33537343, 31983109
